Organism: Homo sapiens
Source: MSigDB 2026.2.Hs, GO cellular component

Members (26):
CLTB, CHMP4BP1, CHMP4B, CHMP5, CLASP2, CLASP1, CENPE, RAB11A, CHMP1B, BBLN, CHMP6, ZWILCH, CHMP2A, CKAP5, CHMP3, CHMP2B, CLTA, CHMP4C, ZW10, CHMP1A, CHMP7, KIF18A, CLTC, KNTC1, CHMP4A,
TACC3

Gene list: GOCC_KINETOCHORE_MICROTUBULE
kinetochore microtubule
Exact source: GO:0005828
